Organism: Canis lupus familiaris
Source: Gene Ontology annotations
Aspect: biological process
Evidence codes: IBA biological aspect of ancestor; IEA electronic annotation; ISS sequence or structural similarity

Genes annotated directly (3):
- VIM (vimentin): involved in, ISS
- ISLR2 (immunoglobulin superfamily containing leucine rich repeat 2): involved in, IBA; IEA
- ISLR (immunoglobulin superfamily containing leucine rich repeat): involved in, IBA

Genes annotated directly: involved in, IEA (8):
MAP3K13, TRPV2, POU4F2, TWF2, ZFYVE27, CDKL5, DBNL, SEMA7A

Further genes annotated to more specific terms (2):
BMPR2 DSCAM

GO term: positive regulation of axon extension
Any process that activates or increases the frequency, rate or extent of axon extension.
Identifier: GO:0045773
Synonyms: up regulation of axon extension; up-regulation of axon extension; upregulation of axon extension
Parent terms: is a positive regulation of cell growth; is a regulation of axon extension; is a positive regulation of developmental growth; is a positive regulation of axonogenesis
Regulates: positively regulates axon extension
Child terms with annotated genes: positive regulation of axon extension involved in axon guidance (2)
